Organism: Rattus norvegicus
Source: miEAA, GO Annotations indirect mature

microRNAs (8):
rno-let-7a-5p, rno-miR-24-3p, rno-miR-30a-5p, rno-miR-34a-5p, rno-miR-181a-5p, rno-miR-30b-5p, rno-miR-30c-5p, rno-miR-18a-5p

microRNA set: core promoter sequence-specific DNA binding (GO:0001046)
